Organism: Mus musculus
Source: Mouse Genome Informatics, Mammalian Phenotype annotations of single-gene genotypes

Genes whose perturbation gives this phenotype (13):
- Actn4 (actinin alpha 4): Actn4<tm1a(EUCOMM)Wtsi>/Actn4<tm1a(EUCOMM)Wtsi>
- Adamts3 (ADAM metallopeptidase with thrombospondin type 1 motif 3): Adamts3<tm1b(KOMP)Wtsi>/Adamts3<tm1b(KOMP)Wtsi>
- B9d2 (B9 protein domain 2): B9d2<tm1a(EUCOMM)Wtsi>/B9d2<tm1a(EUCOMM)Wtsi>
- Chtop (chromatin target of PRMT1): Chtop<tm1a(EUCOMM)Wtsi>/Chtop<tm1a(EUCOMM)Wtsi>
- Exoc3l2 (exocyst complex component 3-like 2): Exoc3l2<tm1b(KOMP)Wtsi>/Exoc3l2<tm1b(KOMP)Wtsi>
- Ltap1 (lipid transport auxiliary protein 1): 4933434E20Rik<tm1a(EUCOMM)Wtsi>/4933434E20Rik<tm1a(EUCOMM)Wtsi>
- Prmt7 (protein arginine N-methyltransferase 7): Prmt7<tm1a(EUCOMM)Wtsi>/Prmt7<tm1a(EUCOMM)Wtsi>
- Psph (phosphoserine phosphatase): Psph<tm1a(EUCOMM)Hmgu>/Psph<tm1a(EUCOMM)Hmgu>
- Rpgrip1l (Rpgrip1-like): Rpgrip1l<tm1a(EUCOMM)Wtsi>/Rpgrip1l<tm1a(EUCOMM)Wtsi>
- Setd5 (SET domain containing 5): Setd5<tm1a(EUCOMM)Wtsi>/Setd5<+>
- Sh3pxd2a (SH3 and PX domains 2A): Sh3pxd2a<tm1b(EUCOMM)Wtsi>/Sh3pxd2a<tm1b(EUCOMM)Wtsi>
- Traf6 (TNF receptor-associated factor 6): Traf6<tm2a(EUCOMM)Wtsi>/Traf6<tm2a(EUCOMM)Wtsi>
- Zmynd11 (zinc finger, MYND domain containing 11): Zmynd11<em1(IMPC)Wtsi>/Zmynd11<em1(IMPC)Wtsi>

Phenotype: abnormal ductus venosus valve topology
abnormal position of the valve present on the right side of the ductus venosus at the site of the junction with the inferior vena cava
Identifier: MP:0013878
Synonyms: abnormal topology of valve of ductus venosus
Parent terms: is a abnormal ductus venosus valve morphology
